Organism: Mus musculus
Source: miEAA, GO Annotations indirect mature

microRNAs (59):
mmu-miR-466m-3p mmu-miR-301b-3p mmu-miR-466b-3p mmu-miR-1195 mmu-miR-466f-5p mmu-miR-292a-3p mmu-miR-1971 mmu-miR-297a-5p mmu-miR-105 mmu-miR-466a-3p mmu-miR-129-5p mmu-miR-466d-3p mmu-miR-3100-3p mmu-miR-1981-5p mmu-miR-704 mmu-miR-377-3p mmu-miR-362-3p mmu-miR-672-3p mmu-miR-3095-5p mmu-miR-5127 mmu-miR-342-3p mmu-miR-376c-3p mmu-miR-1b-5p mmu-miR-466f-3p mmu-miR-3110-5p
mmu-miR-3470b mmu-miR-3087-3p mmu-miR-425-5p mmu-miR-5125 mmu-miR-669f-3p mmu-miR-467f mmu-miR-466e-3p mmu-miR-873a-5p mmu-miR-467a-5p mmu-miR-542-3p mmu-miR-539-3p mmu-miR-15a-5p mmu-miR-1896 mmu-miR-466q mmu-miR-3089-5p mmu-miR-466p-3p mmu-miR-466i-3p mmu-miR-669c-3p mmu-miR-103-3p mmu-miR-208a-5p mmu-miR-297b-3p mmu-miR-466c-3p mmu-miR-1946a mmu-miR-212-5p mmu-miR-290a-3p
mmu-miR-150-5p mmu-miR-324-3p mmu-miR-340-5p mmu-miR-329-3p mmu-miR-466l-3p mmu-miR-466o-3p mmu-miR-467g mmu-miR-381-3p mmu-miR-9-5p

microRNA set: 1-phosphatidylinositol-3-kinase activity (GO:0016303)
